ZBTB18 (zinc finger and BTB domain containing 18)
Homo sapiens, ChEA3 tissue library, innate immunity

Content: genes co-expressed with the factor in samples of this tissue

Co-expressed genes (300):
DACH1, GAB1, VANGL2, CASD1, SOX4, ABI2, SOX9, MSL1, PAX3, ZNF711, POU3F4, GPM6B, ZIC1, PFN2, FZD3, MN1, RFX4, SCRN1, POU3F2, RFX3, AUTS2, NFIA, SETBP1, TMEM47, CDH2,
ZIC3, CTNND2, MAP6, FNBP1L, KIF21A, MCC, MAGI1, SCHIP1, DDAH1, WNT3, KLF12, HMGN1, SOX11, FIGN, MYEF2, FIBIN, CACHD1, ZNF536, ADGRB3, ZNF608, CRISPLD1, DCLK2, NAP1L1, PDZRN3, ANKRD50,
SLC35F1, GRIA3, CRB2, ARK2C, TENM3, STOX2, SLAIN1, ARHGAP21, GRIA4, RUFY3, RCN2, ADGRL2, KIAA1549L, MID1, DACT1, LRRC4C, SOX1, ZNF532, POU3F3, RUNX1T1, TOX3, NUDT3, TMTC4, CADM4, MBOAT2,
PPFIA2, FAT3, MYH10, ROBO1, ST8SIA1, PGAP1, GLI3, NOVA2, APP, FAM171A1, PPP1R9A, DZIP1, IRX2, ERBB4, RP3-403A15.5, MAGI3, SEMA6A, DCLK1, DPP10, TTC3, MAPK10, KIT, NPAS3, MAP9, QKI,
OGA, WNT7A, GOLGA2P10, RBFOX2, LRRC7, RCOR2, JAM2, SGCB, MTURN, AKT3, LSM14A, EFNB2, DCX, TMEFF1, NEO1, CASK, ROBO2, LRP2, NBEA, MAP2, PRRC2B, PTPRD, ANK2, MEX3A, COL4A5,
WNK3, ELAVL2, ASXL3, ZIC2, CXADR, TCAF1, FLRT3, NADK2, LRCH2, TMEM178B, CSRNP3, ADGRL3, LRRN1, SNAP91, AFDN, TRIM2, ELMOD1, FBXO11, CXXC4, KIF3A, CBX1, SDK1, NSD3, NMNAT2, SMARCA1,
SPTBN1, FSTL5, NOVA1, TUBB2B, TJP1, NTRK2, ZIC5, CHL1, PARD3B, SCN3A, PIP4K2B, MEGF10, GRIA1, PLCH1, PAK3, SYT11, SERTAD4, CACNA2D1, NCAM2, PCDHB10, CNN3, ZIC4, NOL4, LRATD1, MPDZ,
KIAA0408, DHX40, NRG3, NAP1L3, NREP, AKAP6, FGF11, KIF5A, DENND5B, LDLRAD4, ST8SIA2, PPP1R3C, MMP16, LRRN3, ATRX, KCTD3, TAGLN3, NEUROG2, PHF21B, HTATSF1, CHD3, PCDHB2, PNMA2, B3GALNT1, NFIB,
EPB41L4B, PDE9A, CASC3, ZFHX4, NR2F2, CLVS2, USP22, SNCAIP, PCDH10, IGSF3, ID4, FEZ1, KIF26B, TMEM132C, NUDT11, SRGAP3, PEG3, CASTOR3P, GPR161, PDE3A, ARHGEF25, RAB6B, VGLL3, PCDH17, RCN1,
ENAH, PCDH7, NOS1AP, ABAT, ADCYAP1R1, EFNB3, EBF2, SORBS1, CADM3, PCDHGB7, GPM6A, RSF1, PCDHA6, CDO1, UNC5D, BCL9, PTPN21, KIAA1549, KIF5C, IL17RD, IGDCC4, SMARCC2, PTN, FAM171B, CDK5R1,
SEPTIN3, RBFOX1, NINL, ADCY1, ADGRA3, ADAM22, CCDC102B, TFAP2B, DYNC1LI2, STK39, RALGPS1, EGLN1, NLGN4X, LRP4, SOBP, GNG2, IRS1, YES1, DLG5, RAB3C, CD24, KLF7, DLG2, MAP1B, TENM2,
MMP15, CRMP1, PLXNA2, DBN1, KAZN, NLGN3, RP11-382A20.3, MORN4, PPP2R2B, EN1, ZNF521, RELN, PAM, PON2, ZFTA, PSIP1, THSD7A, TMEFF2, GDPD2, PRICKLE2, CLIP3, LIMCH1, SCN3B, ZNF606, BCHE
